# KDM6A (lysine demethylase 6A) (part 5 of 6)

Organism: Homo sapiens
Source: GTRD 20.06
Method: at least one ChIP-seq meta-cluster of the factor in the promoter, -1000 to +100 bp from the transcription start site

Bound genes, continued:
OSTC, ARHGEF11, ENAH, TM2D3, MAP1B, SNHG12, RPS6KA1, LINC01511, MESP1, WDR75, VTI1B, TENT5B, PHF14, TMEM198B, ENSG00000259060, ZC3HC1, SHLD3, ZNF181, KLC3, SPTY2D1, RPL32P3, CA5BP1, CD48, PABPN1, MORN2,
ZNF551, TOP2A, PMVK, ENSG00000251298, ALDH3A1, THOC1, TNFAIP3, ENSG00000280890, AF111169.2, FAF1, FGGY, BOLA2P3, SEC31B, SNORD12C, C1QL4, NASP, CDK2, SF3B2, SDCBP2, LARP6, PPP1R10, UBN1, KLHL3, AC135048.3, AL352984.1,
GFI1B, ENSG00000116957, LOC100128770, LOC124903567, LYRM9, MZF1, SP4, AKT1, AL391069.3, ENSG00000260565, PITPNC1, HDAC9, TOGARAM2, CPAMD8, BET1L, AKAP19, TIAL1, INCENP, AL138966.2, PTPA, ANGPTL2, RN7SL832P, MARCHF6-DT, ENSG00000281641, OTOP2,
ZNF419, ENSG00000261886, ATE1, TMEM167B, ENSG00000224162, AL049597.2, MDM2, DCDC2, LIN37, ENSG00000205464, IDH2, LOC107984643, CCN1, YPEL5, NAA10, SIDT2, SUN2, H3C10, GSTP1, MARK4, WDR5, RN7SL525P, WDR45B, H2BC13, QTMAN,
TIGD4, PLCD3, PPIB, SCNN1B, ACER1, POLE4, RPA1, PHLDA1, ENSG00000224093, DNAJC21, GPR162, MYH9-DT, RAB27A, PKN1, KIAA1191, RNF145, SUSD2, MT-TV, CLEC4OP, AL356488.2, ENSG00000228404, TGFBI, MRI1, AAK1, PARP1,
KLHDC7A, ACTR8, RPL27A, MAP3K8, ZNRD2, TTC9C, SPTAN1, C8G, ENSG00000223797, TNKS, E2F8, BNC2, SCN2B, APC, LINC01970, F8, THUMPD3-AS1, ZFAND2B, UBE2E2-DT, USP20, RAB4B, FYTTD1, EBF1, PRIMPOL, ENSG00000258271,
ZBTB12, NUDT6, ATOX1, STK25, SENP7, ENSG00000224311, HMBOX1, MEF2C, AC027307.1, PMEL, MIR1225, TET2, ADISSP, SLC60A2, INTS6L-AS1, ZFP14, FDXR, MYL12A, ENSG00000228327, IGKC, LINC02393, MON2, ATP9B, CDC7, GNL2,
LEMD2, ENSG00000258677, NFYB, MOCS2, ZNF624, IFNAR1, ZNF793, TMEM219, B3GNT3, AHSP, EIF2B5, BRAT1, PPME1, ENSG00000282870, TOP1, TMC5-AS1, CGB1, RFC4, VPS37B, ASB10, ANKRD53, VAPB, PDE2A, GLI4, SNORA74C-1,
PRKCZ-DT, ENSG00000258728, MSMO1, SPN, GTF2A1, ITPR3, RNF8, TP53, RIN3, ENSG00000260861, PSMC4, CAPN5, AL136309.4, YIPF4, ZNF554, DDX11L17, ENSG00000255104, ENSG00000261575, DUSP7, ACAT2, ADD3-AS1, PIGA, NCOA5, RAD51D, AVIL,
NFASC, SLCO2B1, MDM4, TRMT2A, DALRD3, PPP1R14B-AS1, SLC4A8-AS1, TMEM63C, HLTF, RBM15-AS1, ID3, ENSG00000273432, ARFRP1, COQ10B, ZNF775, ENO2, NLRC5, KRTDAP, PRPF38B, GNE, LINC02029, SNHG8, ZHX1, GSN, ENSG00000271538,
PRORSD1P, POLM, TRIM39, ANKS1A, AC138512.1, ENSG00000267125, AP000757.2, RPP38, AGAP2, MAST4, TRIM3, ENSG00000223734, CYB561D1, TMEM164, HEBP1, RNY3P16, COX8A, TMEM263, ABCD2, AC004069.1, VAT1, SNHG18, CRCP, FGF9, MAGED1,
CGN, RNU6-323P, ARL5A, SNX12, TMEM252-DT, DMXL1, CIDEC, KNCN, SLC9A2, MAP2, DRC5, ZNF219, TSKU, UQCR11, AL391863.2, OGA, GIPC1, TMOD3, GART, SOBP, EMC8, NOX5, ENSG00000261485, NEK10, PSMA3,
FPGT-TNNI3K, C20orf203, TBC1D9, HNRNPA2B1, ITGB5, CEP19, TMEM39A, DYNLT3, ENSG00000273155, ENSG00000255254, CRPPA, ADGRV1, FLNC, LCA5L, POM121L2, ZNF613, PFKFB3, GEMIN7, HLA-DPB1, MTMR4, SYT8, IKBIP, ATP8A1, TRIM2, ENSG00000233124,
TCP11L1, LINC01671, TMBIM1, TAF1B, RPH3AL, CLEC12A, GID4, GRIA2, TMOD1, STAM, BSCL2, TRIM9, CTU2, AKTIP, SMG1P1, MMS19, ABCA3, ENSG00000283000, ZNF250, RIF1, LINC02356, CHMP1A, MT-TL2, TSNAX-DT, MED6,
IFT140, ARPC5L, BRINP2, SNHG7, UTS2B, CSKMT, C19orf38, ATM, CCDC93, TMEM212, SBNO2, ZNF260, MIF4GD, ZNF3, SNORD19, AC080078.1, TTI1, DAND5, MIEF1, DPH1, IRF2-DT, PKN3, SMCHD1, LINC01607, CASP10,
ING3, ENSG00000254860, LGR5, AC002470.1, RASSF3, ENSG00000269388, AL157400.5, FTCDNL1, RAB3IP-DT, ERAL1, SASH1, GBA1, DHRS13, EPS15, WDR93, ATP5MK, RASSF1, C5, ENSG00000253666, SOCS5, TCERG1, DDX3X, CDC42EP1, TFAP2C, SAPCD2,
HBS1L, RELCH, SRSF2, NEK4, FBLIM1, HECTD2, C1QTNF1, PARAIL, NKRF, ANKUB1, COMMD4, GTF2IP4, DICER1, KIAA1328, USP47, ENSG00000225760, AKR1C3, FBXL7, ENSG00000249149, AL109945.1, SEC22B, CHN2, TOLLIP-DT, ANK3, RN7SL521P,
LIN54, EIF4H, CAPN1, LGALS2, PSMA1, MRPL22, FANCD2, TMEM132B, ACBD3, NPNT, ZNF321P, MRPL40, MPPE1, MAPK8IP1, RUSC2, SMO, NUFIP2, ITIH4, FAM13C, AL132801.1, AC074050.2, YARS1, FAM135A, MMACHC, LDB1,
GFPT1, KATNAL1, DENND10, ARF4, SEC61A1, ENSG00000266891, ZNF81, COQ2, GDPD5, TEP1, C8orf33, ENSG00000233038, GALNT17, TTLL5, CCDC40, ZNF684, TYW1, PCID2, STRA6, RNU6-863P, EIF4A3, TUBE1, PUM1, PRPF31, TBC1D8B,
LINC01885, PHOSPHO1, ENSG00000236172, RASGRP4, ENSG00000230641, AL359636.1, RNU6-1105P, DPY30, RNF214, FLT3LG, CYREN, PYHIN1, LMO4, PTPMT1, USP15, AAAS, WNT10A, P3H1, CRYZL1, CTNNBIP1, TFPT, PIGO-AS1, SNORA24B, TSPOAP1, ZNF592,
ENSG00000253266, CCNG1, TOMM22, AC100778.3, ENSG00000257921, INTS7, STC2, PPRC1, OLFM1, TRIOBP, COX19, FAM174C, GLYCTK, EMC7, IL17RC, DBNL, ENSG00000269516, AC020659.2, LINC00907, AFF4, AASS, TSKU-AS1, ZNF639, SLC5A9, KMT2D,
ADAM8, ENSG00000254333, THYN1, TRAF3IP2, AC092807.3, ENSG00000233806, RPL23AP82, KCTD13, ATP7A, NCBP2L, SHROOM2, HAGH, ENSG00000277324, PTAR1, MIR4754, LINC02028, ENSG00000267395, MBNL3, AADACP1, LCT-AS1, SNHG15, PATL1, KDM3B, ENSG00000279576, ENSG00000264630,
ASB15-AS1, ENSG00000274864, ZNF100, SNORA9, COMMD5, IFT172, TMEM63B, RAB33B-AS1, SLC30A10, VTN, RABGAP1, PHKB, THBS3-AS1, LSP1P4, CFAP53, RADIL, PDCD5, RPUSD2, LLGL1, RPL13P5, GREB1L, PHKG1P3, DYNC1LI2, ENSG00000244479, DHFR2,
ZFYVE28, LINC01221, LINC02343, AP000894.4, COX6C, AL592295.4, AC005746.1, ENSG00000249085, ENSG00000216519, AHSA2P, CASKIN2, VPS33A, CCDC178, OTUD5, ZNF814, THUMPD3, PPP4C, CREBL2, ENSG00000281941, GARRE1, PPP1R7, GOT2, PTPRJ, PADI1, POC5,
MSL2, NEK11, SEPTIN8, CENPP, OSBPL11, SCRN3, AL356652.1, RAB32, RAB3D, DYNC1I2, ENSG00000267084, BARX1-DT, MRPL17, HSBP1L1, HINFP, NENF, LARP4B, COPS4, PPP1R3E, WASF3, OLFML3, PRKRIP1, ENSG00000162840, LRP2BP, ENSG00000260774,
MIR549A, PDPR, SERTAD2, ZNG1B, RNF103, H2AZ2-DT, MT-TM, ST20, UCHL3, SCUBE2, RAD51, DLD, ENSG00000243993, GSTM2, DDX27, RN7SL496P, PRLR, CDH17, AC211476.2, ENDOV, MKS1, PVRIG, ENSG00000227175, ENSG00000275645, TUBGCP6,
NARS1, EPHA5, FAM120A, ENSG00000274922, AC011462.2, POLDIP3, CEP63, JMJD6, AVPI1, OSTM1, CCR1, CCDC34, HPD, TTI2, MUC12, C17orf67, ENSG00000256164, TOMM40, ZC3H6, UBE2N, ENSG00000279551, SMARCAD1-DT, ENSG00000263020, PCYOX1L, AKR7A2,
ENSG00000279742, SNORD13, ENSG00000257379, COASY, DNAAF6, CCDC47, MIR1302-3, JAG2, SLC38A2, NAAA, GPR171, EIF3J-DT, TMEM138, DNAJC12, IGHV3-64, ANP32E, EXOSC8, NDUFB10, MAP3K10, EPOR, SIX4, PRUNE2, HMGN1, FASTKD2, FANCE,
ENSG00000260170, AHCTF1, ZFHX2, CKAP2L, FAM110A, PPP2R2A, MIR6853, KDELR2, BASP1-AS1, ALG11, SHOC1, API5, EVI5, H2AC11, ZBTB14, TSG101, XPOT, AC245884.8, GAPVD1, CD101-AS1, ANXA11, DARS1-AS1, CNTLN, HOXA4, GTF3C1,
NPIPB2, PLSCR3, STYXL1, C22orf46P, CISTR, UGGT1, PTPN7, NGDN, TFIP11-DT, ERICH6B, KPNA6, DNAJC5B, C8orf76, IARS1, AL359710.1, NRSN2-AS1, NINL, BEX5, LACTB, SUSD6, TRIM15, TAGLN, AXL, HADH, CENPX,
PCYOX1, LINC01392, NIPA2, MET, PELO-AS1, DYNLRB2, GATB, PIGC, HSD11B1L, SCAF8, ENSG00000224897, HIST1H3B, ENO1, SRP72, UTP11, CRIP1, HSPE1, AC011257.1, L2HGDH, ZNF596, LGALS3, CAMKK2, ACY1, PPM1H, TIMM44,
DVL1, MARCHF8, GTF2E2, TESK2, NRXN3, HROB, CR1, REXO5, TIMM17B, ZNF605, ZNF577, NUCKS1, SDHC, NCBP2AS2, AGBL5, ORC5, GGH, SLC26A11, ERLIN2, HDAC8, EGR1, CSNK1G1, RPL21P43, STX16, ENSG00000259900,
PRDM8, ST6GALNAC3, ST20-MTHFS, PCGF3, MTNR1A, TSPAN7, DNAJC28, ADGRA3, SLC51A, INO80B, SEC23B, AL023693.1, TBC1D13, HNRNPUL2, R3HDM2, MIR3913-1, EMC3, ENSG00000271380, TRAT1, RASAL1, SPEN, ADO, EBPL, EPHB1, ENSG00000230183,
CALB1, KDM8, ROMO1, ZBP1, TIAM1-AS1, PELI3, LSR, AC113194.1, HSPA5, LUC7L, ENSG00000215464, P2RY10, SNHG33, OAF, RAPGEF3, MYO15B, MAGOHB, HACD4, ENSG00000255663, SLC35B4, ENSG00000275634, KDM7A-DT, SYK, DDX39B, IKBKB-DT,
SCGN, MRPL19, FARS2, ADPRHL1, PAK5, KRTAP5-14P, ENSG00000215154, GOLM2, KIF1C, BICD1, ATP6V1B1-AS1, OLA1, AUTS2, FAM174A, SUPT6H, YBX2, ADAMTSL5, FGF18, RNU2-19P, HEIH, SNRPD1, BRAF, RPS15A, LINC01778, TTC31,
STAG3L3, DMKN, PHF12, CAPNS1, THBS3, REEP4, SHROOM1, TANK, CCDC61, MIR1289-1, ARHGEF9, ENSG00000256030, AL021578.1, AC005332.4, ZNF823, TFG, LINC01465, DPCD, TNNT1, CEP20, MIER2, CALML4, C19orf53, MCM3, AACS,
PLEKHM3, PRSS27, AC018558.2, DMXL2, MBNL1-AS1, ENSG00000265028, LCA5, SUGCT, DAD1, THAP8, REX1BD, NR2C1, PWWP2B, ZNF865, ENSG00000254854, IFT122, MT-TS2, ENSG00000272679, ZNF311, DUSP9, ENSG00000268107, KBTBD6, PEX19, INTS8, ENSG00000257512,
AC006017.1, HNRNPA1, WDR81, MTF2, SIK3, BLTP3B-DT, PELI2, AC015795.1, NBPF19, MICA, ZNF354A, ENSG00000237494, ARHGEF38, PAQR4, CEP78, AC144450.1, ENSG00000271443, DRC7, PPP6R3, KLC1, LPAR2, ENSG00000249494, FAM227B, NHS, CD19,
RIC1, ENSG00000280161, PDE7A, MIR615, PRDM11, TNS2-AS1, APOL4, NEB, CYP4V2, PTRH1, PIK3R3, PKD1L1, LDLRAD3, LRP4-AS1, MIEF2, ECE2, MEAK7, EPB42, PRPF6, ENSG00000270604, EVA1C, JDP2, ENSG00000279939, LOC124902629, EEFSEC,
ZSCAN5A, ALDH9A1, GCLC, PUDP, NFATC2, POLK, ABCE1, SNX1, ENSG00000235924, NAPA, MAML2, TNK1, CD86, WDR82, INPP5K, GCH1, ENSG00000261863, ERN2, LIMK2, TTC14-DT, WDR11, ZNF625, DNAJC25, RPL5P7, ENSG00000280406,
CFAP97P1, SRD5A3-AS1, MARK3, ACVR2B-AS1, MIR635, UBAP1, ADGRB3, RANBP9, LRRC31, AC012313.7, ENSG00000272195, SLC7A8, DAB2IP, PCMTD1, PYY, ENSG00000260803, MAP3K20, RN7SL841P, FO704657.1, SPSB4, TRPC4, CCDC32, MYNN, ENSG00000119812, SLC37A4,
RELB, MANCR, SLC25A42, FICD, NCLN, CCAR2, SORT1, CEPT1, USP3-AS1, RRP12, SNF8, ENSG00000260498, SNORD51, GLIS3-AS1, AC006449.6, NEURL3, STARD3NL, SDHAF1, PEX1, CDK4, TIMELESS, GOLGA7B, AARS2, EXD2, MYC,
VAMP7, PLIN2, ZNF747, LINC00954, NSUN2, NAB1, RNU6-925P, EIF1AX, ENSG00000267318, PDCD6, EPPK1, IKZF5, USP42, RNF115, IRX5, FBXO47, FITM2, TNRC18, AGK-DT, ZNF649-AS1, SUFU, CHKA, AL353052.2, BLTP3B, YWHAB,
SCAMP5, MAL2, TTF2, DDX56, TRABD-AS1, YTHDF1, KIF5B, CERS5, HMGXB3, AP2A2, DGCR6L, AC113146.1, ACER2, BDH2, DYNC2H1, ENSG00000251234, LOC100996660, ENSG00000234233, RNVU1-22, AGPS-DT, FKBP9, ENSG00000267416, ZNF771, GTF2F1, CLU,
CAPN9, SNORA21, COL13A1, LMNB2, NODAL, XPO7, AC068189.1, RPL35AP17, ENSG00000235084, C8orf58, CACNG5, CSE1L-DT, CMPK1, ENSG00000279852, DNAJC16, HTR1A, FECH, ENSG00000244255, LRRC61, PPIE, BORCS7, ISG20, THOC3, ANGPTL8, RBM8A,
PLS1, ENSG00000244573, AC092171.4, RNU6-497P, ENSG00000233255, NOC2L, LINC02202, WDR37, ENSG00000174840, IQANK1, AGBL3, FAM131A, PLAC9, APOBEC3D, AC093788.1, CSGALNACT2-DT, ENSG00000251537, LPGAT1-AS1, ITPK1, SMG7, IGFBP3, FBXO24, FDX1, STK17A, ZSCAN25,
ENSG00000280177, MIR99AHG, TAOK2, PRSS23, DYNLT2, AC113189.1, AC110285.5, TUBB2B, CNTN6, ENSG00000249289, STXBP5-AS1, TMPOP2, IL17RA, ZPLD2P, AC073657.1, STON2, TBX2, WSB1, ATG14, POMT2, DNAL4, ENSG00000139323, TSPAN31, CRACR2A, ATXN7L3,
PLXNA2, SCO1, PCDHA12, TIE1, VSTM1, PPP1R35, ZNF852, DIS3L, TIFA, ARMCX4, HIPK2, DYNLT4, IMPA2, RUFY4, AP2B1, DNAJB1, ENOX2, ADARB2, ENSG00000241572, FAM114A2, TSPAN17, AGT, YWHAH, AC117498.1, LRSAM1,
AC079171.1, ENSG00000238287, RAB5IF, CDC123, CCDC12, TMEM52, PMP22, POLR1HASP, SLC35D4, TMC6, C1GALT1C1, LYSMD2, EBI3, MIEN1, C19orf81, UBC, ENSG00000249421, XKR6, ZMAT2, ENSG00000254678, INSR, AP001160.2, LTA4H, MIR5188, AC025165.4,
SYS1-DBNDD2, CDK2AP1, MBNL1, Y_RNA, EGR3, AC005921.2, AC246787.2, GPT, PSMC5, TMEM94, HSPA12B, LCN15, ANXA3, RAB14, MYO10, DCPH1, IL20, PLEKHA2, ZNF45, HILPDA, CFAP221, LOC105369306, UNC45A, BUD13, ENSG00000243479,
PLSCR4, KPNA4, SAMD4B, GLYATL1, STK4, PYROXD2, ENSG00000254233, WWC2-AS2, MRPS22, GATA6-AS1, SH2D3A, SQLE, DNAAF8, AC023310.4, GAPDH, COMMD2, SPATA24, TBC1D30, TBC1D23, PTTG1IP, PSMD14, TET3, DAXX, ENSG00000205622, ENSG00000267654,
CSNK2A2, MPHOSPH6, EIF4EBP3, BTN3A3, LOC101929494, RSBN1, ATP2C1, ZNF717, HEG1, ERMN, LOC105371083, PPT1, GPR160, GLTPD2, E2F7, IST1, TSPYL1, LINC01275, KMT5A, PTPN11, CASC11, DIS3L2, ENSG00000277986, MIR4757, HAUS8,
AP4S1, PSMA4, LINC03143, PES1, ZCCHC2, RAB10, RANGAP1, ENSG00000239523, MIR2113HG, BRCA1, DUSP19, ZBTB44-DT, ABHD18, CLN5, ARMC7, ENSG00000271253, AL138762.1, ENSG00000224505, SART3, LOC124904478, SLC66A1, SH3BP2, OGFOD3, SLC35F1, ZNF691,
ATP10D, TEAD3, EMSY-DT, SPAG8, PLEKHA1, KLHDC4, PRKCZ, AC008736.2, MIR4708, CSTB, IQCK, GAS7, AP003419.3, IGLVV-58, ENSG00000253125, SPESP1, AHSA1, ONECUT1, NFS1, ENSG00000249650, LMNB1, RHBG, CNP, GLI1, KCTD20,
ENSG00000281760, ENSG00000253603, ZXDC, SUCLG1, SOAT2, EMG1-1, BPGM, MKKS, VSNL1, PLEKHG5, WDR54, PSMG1, TEX2, RPL23, NAMPT, ENSG00000249599, ENSG00000218617, ARL14EPP1, FAM86C2P, SUGT1P1, CES5A, LOC124901859, HEMGN, LURAP1L-AS1, MED24,
PSMG3, PLA2G4C, MTMR11, HNF1A-AS1, ALKBH7, FAF2, RUSC1, CCSER2, VPS26A, C1orf167, CD24, ITGAV, ENSG00000231188, ZNF761, ENSG00000266933, UBE2L5, GSKIP, RALA, SSUH2, SFN, PGC, ILRUN-AS1, AC131235.3, NR2C2, ACACA,
ENSG00000253549, MED19, SDHAP3, RHOA, CDK3, ELAVL4, AP005432.2, PPP1R13B-DT, ENSG00000258704, SYNJ2, PEX12, AL359258.2, CAVIN1, ATP6V0D1, AC023389.1, UBB, KBTBD3, CERS6, COL4A2, FEN1, ADCK5, ENSG00000278050, IRAK1BP1, PKD1L2, LOC124900406,
FCF1, PHYH, ENSG00000111671, RAP1GDS1, UTP25, NUB1, HOPX, ZNF154, PSMG2, ITK, LINC03014, MIR3202-1, ENSG00000241641, SRXN1, MIR4645, ENSG00000248461, LOC100505774, PFKFB3-AS1, NAA40, TPRG1L, ZNF341-AS1, AP003306.1, MTHFS, RHEBL1, ZBTB49,
LOC105370024, PIGQP1, ENSG00000183586, PGBD4, AL513165.1, CDC42, PRAG1, AP1AR, ENSG00000197670, CTNND2, DCAF16, TTLL13, ZHX1-C8orf76, ACOX1, AC245052.1, SLC35F2, TMED5, ADAMTS7P4, PDIA4, KRT222, EIF4A1, AC243571.2, DNAH3, RAF1, SLC6A8,
PCNT, RPL9, ZDHHC18, CEP250, RBM45, ENSG00000267174, ENTPD2, ARID5B, TMEM198, ANGPTL6, ZNF724, SLAIN1, EIF2AK3, VCL, FZD6, YAF2, MDH2, SLC6A12, ENSG00000229083, MIR5695, MXRA7, POMT1, TCEA1, AL080276.2, ZNF75A,
AKR1C4, CETN3-AS1, ANKRD23, MYBL1, ENSG00000237027, ENSG00000279431, ZNF680, FRMD8, FOXJ1, AC103724.3, SLCO4A1-AS1, FBXW5, PPP2R2D, RCBTB2, RAC3, ENSG00000260186, TMEM237, GOLGA2, SH2D4A, RPL34-DT, CARF, DLGAP4-AS1, GMPPB, AC091062.1, DUS4L,
NUDT14, GPR37, ERN1, PHTF2, TMEM213, ENSG00000273541, SNORD58A, PARK7, GPR161, BORA, MCAT, MKNK2, REL-DT, BRD2, MTG2, GPM6B, SPRYD3, ENSG00000232835, ENSG00000238021, ABT1, ENSG00000280852, EIF3E, ENSG00000205794, MINDY2, TMEM106C,
STAT5A, AC027419.2, IGDCC3, ENSG00000268858, ATP1A3, LOC105371597, SLC5A6, PNKP, MAVS, PCED1B, PRDM8-AS1, SNORA57, AL121790.2, ZNF224, BHLHE40, ERP27, DHX35, WDR70, CLCN6, COLGALT1, PNPLA4, ZNF135, ENSG00000227163, ENSG00000279227, IGFBP7,
WRN, MROH8, MAP3K4, LEMD3, ZNF562, FAM117A, ENSG00000267340, GINS3, BAG3, PCDHB2, ENSG00000165121, ULK2, SIRPG, STAP2, ENSG00000249519, IL18, GRN, CDC42EP5, CSNK2A1, NGEF, BCL2L2-PABPN1, PARP10, AC084125.3, CASR, SLC7A5,
ENSG00000260735, CXCR3, CNTRL, MTMR2, CYTH4, ZBTB11, TMEM64, DNAJA1, PPP3CA, AP005131.4, GLIPR1, CD74, ATP6V0E2-AS1, DCAF13, ATP6V0A2, MRPL1, LOC112268411, MIR4736, ADAMTS7, PDSS1, MMAB, TAF1, SEPTIN2, JTB, AP004609.1,
RETREG1, RBM19, LINC02535, BCRP8, ENSG00000206828, IGFALS, MOB1A, RPP14, ENSG00000232380, TOX-DT, FOXD3-AS1, H4C11, ENSG00000250496, DDX18, RPSA, ICMT-DT, GSEC, UIMC1, EP400P1, ENSG00000234261, ENSG00000196951, CEACAM19, CLEC2B, PDSS2, ENSG00000279174,
HLA-DQA1, GNS, SLC25A22, PMS1, PELO, WNT11, FAM199X, AAR2, ATXN7, MALT1, BIRC5, MIR210HG, ACER3, CEP72, NOC4L, RNU5D-1, YIF1A, FBXO45, FGD4, COX6B2, ANKRD34C-AS1, NBR2, ABCC9, HLA-DQB1, RTN4IP1,
UBIAD1, ENSG00000251685, LINC02846, C14orf93, PXMP4, PGLS-DT, ENSG00000225642, RFC1, PSMA5, KSR1, PPP1R9B, AL133387.1, MFSD8, UQCRQ, OTUB1, ELAC1, HEY2, MPZ, AL157400.3, SERPINH1, SLC71A3P, ENSG00000166272, MRPL2, ZNF614, TMPRSS6,
G2E3, CCDC181, ADIPOQ, B2M, ENSG00000259409, AC005614.1, USP7, PDLIM5, DNAJC25-GNG10, GALT, MCTS1, GLI2, ZNF674, PKMYT1, LMNA, CABIN1, CDPF1, SERPINE1, FIZ1, ENSG00000258752, IQGAP3, ZNF346, TMEM150B, GIT1, SAFB2,
PPCS, ENSG00000236153, TACC3, NDUFAF5, AC104151.1, SREBF2, NUF2, WBP1, SRSF3, MAD2L2, VTRNA1-2, TRNAU1AP, VWA5B1, MISFA, SBF2-AS1, ALAD, EHD3, CEP295, CD151, RNA5SP324, ENSG00000276087, BLOC1S5, DNAJC9-AS1, SLC25A15, ATP5MF-PTCD1,
USP49, AC009086.2, GFM1, EDF1, ASH1L, LOC124900557, LAPTM4B, ENSG00000276116, AL355490.2, ENSG00000144455, OTUD3, MGMT, EXOC1, SDF2L1, HES6, IFT70A, SNRNP40, FAM219A, SRPK1, EGLN2, NPR1, ENSG00000266969, FBXO15, MSH6, ENSG00000280028,
CFAP95, IRGQ, TTC23L-AS1, ENSG00000273345, LINC00687, MYOF, USP31, SNORD104, DNAJB12, PIK3CD-AS2, LOC124900291, UBE4B, MYL6B, RPS9, EOLA2, CPNE2, MFSD12, IMP3, ENSG00000259917, CMAS, ENSG00000215878, TLDC2, ZNF658, AC060234.3, PFKFB1,
TTYH1, METTL1, PRUNE1, TMEM141, ZNF432, RPL36, ENSG00000214106, SYN3, SEMA6B, CLDN12, IER2, S100A12, AL139120.1, TAF5L, ELF2, OAT, CASC18, SRSF12, PLCB4, ASH2L, ENSG00000263370, HAUS5, RAB29, RNF157-AS1, HAVCR2,
ENSG00000263293, ARHGAP19, THAP9-AS1, UBN2, HDIP1, XKR5, ENSG00000246877, AKIRIN1, VAX2, ABCC6P2, AC009812.1, LOC124900476, MIR548AW, ENSG00000257221, TMEM44, ABCC6, ENSG00000227486, MPST, NCAPH, TEDC1, MIS18BP1, IGLV3-21, NEK2, RBM41, ENSG00000260249,
ENSG00000229498, SMIM24, AC011466.1, AC009542.1, EIF2AK2, AC105137.2, DCTPP1, ENSG00000262481, SMYD5, TRIM59, AC027644.3, AP001269.4, KCNT1, MSTO1, MKLN1-AS, SEMA3A, REST, APBB1, WDR31, BUD31, RAP1GAP2-AS1, DSG2, ARHGEF39, IBTK, KCNIP4,
ENSG00000228015, ZNF484, GORASP2, NEK1, AC100835.1, SLC37A3, PDGFA, C7orf57, PGAP6, SLC24A1, LTBP4, NTRK1, RDX, FAM156A, BRMS1L, MYO6, REPS1, ENSG00000282682, ENSG00000272741, ARPP19, FAM131B-AS2, SCNN1D, KLHL5, DYM, LONRF1,
AC015818.2, CCDC3, ENSG00000237831, OAS1, CCL16, CFAP58-DT, CCDC167, COPB2, TXNDC16, TMEM160, RAB42, MORN4, ENSG00000277444, ENSG00000120709, DDX43, ENSG00000256825, AL592071.1, EPB41L3, DNMBP, CABLES1, COL7A1, CCT4, GRIN3B, A2M, SULT6B1,
DGKG, RN7SL371P, FAM157A, OIP5-AS1, HELZ, PEPD, DCUN1D2, PLCB2, OBSL1, COL2A1, SLC25A36, ENSG00000141979, MFSD11, RNY1P11, RSPH14, DLX3, MRPS18A, CDC37L1, METAP1D, DESI1, LIPT1, BCS1L, ST3GAL2, E4F1, AC015802.5,
AGO1, CAB39L, LRIG3, TEPSIN, SRPRA, LOC105369885, AP001267.2, SNX14, CRYBG2, PHACTR2, ENSG00000218313, ENSG00000279840, AL157888.1, TBC1D10B, GSE1, GTPBP1, MIR3142HG, CDKN2AIP, CER1, IFITM2, SMARCAL1, ENSG00000272752, RNVU1-4, SMAD1, ENSG00000229582,
PROX1-AS1, ENSG00000253390, TBL3, BAG2, TMPRSS13, ENO1-AS1, TMEM45A, AL161785.3, CSTF2, ENSG00000245322, PTK2B, ZFYVE26, CCDC25, KLHL22, NUDT13, AC012615.1, ENSG00000279114, EVI2A, ENSG00000244422, STAT6, SCAP, RASD1, DPM3, CFAP92, RARG,
RNVU1-31, CPEB1, NFKBIE, SURF2, HJV, ENSG00000226987, ENSG00000267552, ENSG00000232044, RPS29, HUNK, PLIN5, RPS4XP16, IMMP2L, TERF2, ZNF571, ENSG00000248128, VSIG10, TMEM154, UGT2B7, SUPT4H1, KCNH8, CALR, UBA52, TMEM98, TRAF7,
LINC01215, TIGAR, PGLYRP2, AC005863.1, MTFR2, GFOD3P, PGF, ZNF843, NUP160, BEND4, C1S, SRPRB, FPGT, ENSG00000267048, ARMC9, WDFY2, ZNF527, ENSG00000231170, FBXL13, ENSG00000283580, AC116036.2, POU2AF1, TIMM22, YEATS2, ENSG00000267140,
KLHDC10, ATP5MJ, METTL4, MLF1, ENSG00000234775, MRPL18, ENSG00000226074, ENSG00000279988, RPL9P14, VPS29, CLDN14-AS1, P2RX5, CCDC85A, FGF14-AS2, ST8SIA1, ATAD2B, SMPD4BP, NPEPPSP1, TRIM41, AC069148.1, INPP4B, CCDC81, H4C6, ZBED5-AS1, ROBO3,
TMEM79, ZNF703, MSX1, PCDHB16, ENSG00000224927, TSFM, DCBLD2, ENGASE, ENSG00000272162, CCDC174, ATIC, AL133396.2, TOX4, SCGB1D2, BRME1, ENSG00000226944, DEXI, PGAM5, FBXO2, PJA2, INTS9, ENSG00000269580, ENSG00000247735, LDHB, LMAN2L,
AC007638.1, NCF4-AS1, SOD2, FASN, DFFA, TMEM129, ENSG00000227775, TDRD1, ENSG00000263300, DCAF1, PDPK1, DDX54, CLDND1, ENSG00000164053, ZNF559, ESYT3, ERC2, ENSG00000240006, CTDNEP1, TMEM50B, AC104985.1, DNAL1, PLEKHA3, HGS, CADM2,
DYNLL1, KIF11, MTDH, LAMTOR2, FMO9P, ENSG00000248821, MIR7-3HG, TUT1, RNF43, CA13, LSM7, TSEN2, PRORP, AL442128.2, PSMG3-AS1, GPR87, B3GAT1, PBX3, CCDC59, FKBP11, MTCH2, RPL39L, ENSG00000227482, MRPL52, YIPF1,
PACSIN3, RRN3P1, WNK2, ARHGEF18, ENSG00000276678, LRRC23, ENSG00000141858, MIIP, ENSG00000279491, STK33, MASP2, MAP2K2, PLA2G6, DYNLL2-DT, FBXO9, RSRP1, SAP30L, SMU1, SERPINC1, FBXO34-AS1, ANKRD46, DNM1L, GHITM, TYW2, PTPRK,
ABCC3, KIF1B, LINC01572, ARIH1, TCF3, BRINP1, ZGRF1, HSD17B12, AL110503.1, ETAA1, DDX50, SACK1A, ENSG00000234076, DSP-AS1, ACBD7, GLYR1, FOCAD-AS1, FAAP20, RPS5, BIN3, MIR584, YBEY, PAWR, ENO3, PTPRZ1,
PIK3R1, AC011498.1, GNL3, RPS19, ERBIN, ENSG00000248861, CD63, AC008440.3, LGI1, ZDHHC20P1, DDX10, DENND2B, AKAP8L, NRARP, CREB3L3, ABCB6, XRN2, CDC5L, M6PR, EPDR1, RNVU1-7, SNAPC4, CTXN1, KIF16B, ENSG00000225442,
ONECUT2, RNF13, UBR3, BAIAP2L1, RAD9B, ENSG00000237417, ARK2C, ATRAID, AL132857.1, WFDC13, COL22A1, ENSG00000270419, KIF9, PTPN2, PRPF4, FAM86EP, AC093732.1, CCDC183, EEPD1, ENSG00000228007, PLEKHO1, SEMA4D, ENSG00000279753, ZNF529-AS1, AC133550.3,
LMBR1L, ATP6V1C1, SMIM7, SEC16A, CHMP6, GPR20, PARL, NUPR1, DBIL5P, ENSG00000278797, ARAP1, TADA2A, GET4, ERCC4, CFAP61, CORO7, ENSG00000258384, EIPR1, ID2-AS1, ENSG00000233730, UPP2-IT1, NAA16, MED31, APOC3, SELENOS,
CRYBB2P1, LINC02352, H3P42, CHST8, ZBED6, SSU72, RBKS, IL7R, MERTK, PLEKHM1, ENSG00000281938, SELENOK, ZFP64, FOXD1, ENSG00000243501, PGAM1P5, RAB2A, KITLG, FEZ2, ZNF431, ITGB7, GPCPD1, TUBGCP5, AC135178.4, LAD1,
TMCC1-DT, HBZP1, LOC105376060, ENSG00000272888, SNX10, ENSG00000227540, DLC1, ENSG00000229167, TRAM2-AS1, CCDC82, RUNX2, FANCA, MIR6068, RIC3-DT, PIP4K2C, RGL1, LOC124906712, SMIM14-DT, ENSG00000283352, AC026202.3, NUS1, ADAM15, ZNF514, TMED3, PAIP1,
LOC100419928, ENSG00000237139, LINC00869, DNMT3A, ENSG00000227014, PCMT1, SDHAF3, IGFL4, MIR4638, PPP1R18, ENSG00000260537, ENSG00000225098, AC073283.2, RPP30, ZMYM5, AC108868.2, A1BG, ENSG00000230530, ENSG00000235308, SLC44A2, TTF1, ANKRD19P, AP001972.4, TMEM229B, ZC3H7A,
FAM225B, PPP2R5D, AL139246.4, SNAPC3, IGSF9B, PABIR1, CDH4-AS2, TMEM232, TTC21B, RERG, SNORD25, AL356309.1, PIGK, AC104184.1, ZBED4, ORAI1, AOX2P, GCHFR, DAAM1, KREMEN2, SPIN2B, NCAPG2, SEL1L2, TRGV5P, HOXA7,
NSUN6, RPL14, PSORS1C1, LOC124900275, CYBRD1, LINC00304, CHPT1, GTSE1, LINC00863, ZNF773, SAT1-DT, ENSG00000264668, SMARCAD1, ENSG00000280435, NQO1-DT, METTL26, AP1M1, CES3, ZNF92, ARFIP2, CDH9, ENSG00000250362, SEC61A2, ENSG00000283151, SLC9A5,
FAM86FP, CEP76, ENSG00000260219, ENSG00000221990, TRIM28, NGLY1, SWT1, ANKRD13C, FGD3, TCHP, CHM, FPGS, EMSY, AP003064.2, FAM47E-STBD1, LATS2, ZNF398, ABCC5, USP34, ECHDC3, GRM1, SNRNP35, TAMALIN, PSENEN, TMEM17,
CORO7-PAM16, SFI1, AL020997.2, AC011815.1, USP34-DT, ENSG00000229590, PFDN2, NDFIP2, ACE2-DT, STRIP2, SFT2D3, SYTL3, ICAM1, FBXO16, MIR3621, ENSG00000277830, LACTBL1, DEDD2, MTCH1, SCIRT, ENSG00000273701, COX15, ANKRD35, SPAG7, USP53,
LINC02733, AC093702.1, GGA1, RHBDF2, TANC2, ZNF513, RAB3A, EIF3B, CALR3, DHX29, LINC01089, CPB2-AS1, PHF6, HERC4, C7orf25, SLC4A8, JAM3, AL513211.1, CWF19L2, MOB4, TSHR, ADAMTS17, PAN3, KCNE3, SRRM2-AS1,
UBE3C, CS, GNG3, FAM216A, RPS20, CXXC5, HSF4, RNPEPL1, CDC50B, HP1BP3, PPP1R12C, DMPK, CYP1B1, FAM50A, OTX1, ENSG00000275908, DDX6, NUP58, SANBR, BCAP29, NOG, SLC29A2, INKA2, TBC1D1, LINC02739,
PGRMC2, CPPED1, USH2A, STAT1, ENSG00000227799, CENPH, NOAZFP, LMF1, MAP2K7, ADRB1, BBS7, IGHV1-3, TM9SF1, MRPL20, ANKRD11-AS2, GLB1, ENPP5, PCCA, HSPA13, AL365356.4, CPEB2, ENSG00000262633, SPEG, H2BC15, PRDM2,
CRPPA-AS1, SLC6A13, CDC25B, APOC1, FBXL19-AS1, MIR4479, NIN, ENSG00000276958, CENATAC, IGHVII-28-1, DHCR7-DT, ENSG00000269859, ENSG00000256950, SLC18B1, GSTM1, CARHSP1, CSRP2, ERVMER34-1, C8orf44, ZNF606, KCNQ5, ZNF574, PANK4, AP001412.1, ZNF148,
CEBPA, L3MBTL4, NAA15, PAK3, NRM, ZNF616, VAMP3, SLC41A3, ENSG00000270607, BICRA, LINC01281, SNX10-AS1, NCBP1, WAC, LINC01962, LINC01128, MRPL36, MAFG, SIPA1L1-AS1, SOD3, ENSG00000265125, HAUS2, GXYLT1, BCDIN3D-AS1, LINC00861,
AL590302.1, COPS9, KCTD18, ENSG00000283663, MIR128-2, ENSG00000258311, F13B, AL691403.2, UFD1-AS1, STOX1, PCOLCE, UBL5, AP000593.3, KPNB1-DT, STK17B, MT-TS1, ENSG00000274430, C10orf143, MPP2, ADIPOR1, NCAPG, ZNF594, MTFR1, KLHL42, PTPRD,
SH3D19, DNTTIP1, P4HB, MAPKAPK2, AC022154.1, SEMA3C, ASPHD2, ENSG00000279859, SLC1A5, DNAJB4, PSMC6, HIF1A-AS3, SMIM5, STATH, STT3B, ENSG00000275395, ARHGAP11B-DT, CYP1B1-AS1, AC005972.3, TMC1, CDADC1, AC026803.2, DCBLD1, LZIC, SLCO4A1,
RBM47, ZSCAN20, NUTM2A-AS1, ZCCHC14, TMEM92, TTC7A, TENM1, ENSG00000259130, FGF13-AS1, ENSG00000280129, CNOT7, ENSG00000272645, CBLL1, PEX3, EPCAM, ABLIM2, TMX4, PSCA, ENSG00000228262, ARFIP1, ZNF646, CENPF, IDH3G, ARL10, CLEC3A,
SNORD58B, BORCS8, PICK1, PIK3CA, ATP5PB, LINC02875, RHBDD3, ENSG00000283355, LCLAT1, ENSG00000277782, HCG9, WDR20, ZBTB39, DUSP1, RAP2C, ETHE1, CCNE1, KIF20B, ANKRD37, ANKRD34B, APP, AL592309.2, ENSG00000270761, RN7SKP179, PPP1CB,
SATB2, FTH1, RTN4, LINC02321, AC016405.2, ANKRA2, RNF166, MYG1, ORMDL1, NOP2, ENSA, PCDH19, ELAPOR2, DGKQ, IL40, SNX3, ENSG00000226419, CLDN4, ZNF430, ZNF580, GRB7, RBBP9, BACE1, DRC4, TIMM17A,
ITPKB, CMC4, ARPC4, ENSG00000259322, TAGAP-AS1, MIR7-3, ENSG00000231988, AOC4P, SMARCC2, AL512625.2, LOC124904769, AC104123.1, ENSG00000233792, CHROMR, TNK2, MYOT, KICS2, DEPP1, LOC105379327, ZFP90, ADGRF4, TMEM43, JUP, NUDT19, AP002815.1,
FUZ, MAP4K3-DT, BICC1, RAB20, GRIN2C, RIOK1, PLK4, NATD1, AC078929.1, PLAC8, MN1, AC008434.1, IK, LOC105373888, ENSG00000203546, RDH10, EXOC5, ENSG00000228144, KCTD21-AS1, THOC2, COX7C, KDELR3, ENSG00000271918, TTC28-AS1, NOVA1-DT,
SERHL2, TRIP4, INKA1, MMP11, OS9, KTN1, CPN2, PAPPA2, GSDMD, FAM221A, STRN, RBAK-RBAKDN, UEVLD, KRT7-AS, PLEKHH1, FOXO4, UNC50, RBM27, NR2F1-AS1, PCDHB13, GNPTG, TRPC2, CLN8, AL590787.1, KIF12,
AREG, ZFTRAF1, ENSG00000258982, DHX16, ZNF747-DT, CDKN1A, AC018521.2, ZNF354C, MSH5-SAPCD1, ST3GAL6, PHF10, ENSG00000230929, USP10, POFUT3, TRIM62, CFAP90, AP3M2, RBM3, MIR155HG, RNU6-599P, LZTR1, NDUFB2-AS1, STYX, TXNRD2, GRAMD2B,
LOC124904546, SLC4A5, ATOSA, DLX2-DT, AC025271.3, BDKRB1, CDKN1B, PTPN6, ENY2, MYO1C, NPC1, SCRT1, ENSG00000250522, TDP1, MAPK9-DT, LOC122526780, CCDC42, PTK6, DUT, CNOT9, ENSG00000266302, ARSF, FAM169BP, TRIR, AC009961.1,
ENSG00000258748, ERMARD, TRIP6, MIR7845, ZNF134, HDHD2, POGLUT1, MT-CO3, LOC105373496, LOC124906209, SOX12, C11orf71, ENSG00000227110, ENSG00000228590, TTC1, CNGA4, GFI1, FAHD2B, SLC51B, ENSG00000186448, TMEM203, AC100775.1, HUWE1, CCDC92, ACAD10,
EIF3H, AL365204.2, HDHD3, MEIG1, HNMT, SUMO3, PPTC7, AL137078.2, WDR53, IL4R, TIRAP-AS1, CLDN23, COXFA4L3, WDCP, DRC2, GTF2E1, VEGFA, MYLIP, U2AF2, MIR153-1, ENSG00000243300, TMSB4X, H4C4, COX18, KLRK1
